Organism: Sus scrofa
Source: Gene Ontology annotations
Aspect: biological process
Evidence codes: IBA biological aspect of ancestor; IEA electronic annotation; ISS sequence or structural similarity

Genes annotated directly (2):
- TGFB2 (transforming growth factor beta 2): involved in, ISS
- SYK (spleen associated tyrosine kinase): involved in, IBA; IEA; ISS

Genes annotated directly: involved in, IEA (7):
- RET (ret proto-oncogene)
- CIB1 (calcium and integrin binding 1)
- RAC3 (Rac family small GTPase 3)
- LIF (LIF interleukin 6 family cytokine)
- ADAM9 (ADAM metallopeptidase domain 9)
- FOXC2 (forkhead box C2)
- FERMT1 (FERM domain containing kindlin 1)

Further genes annotated to more specific terms (4):
CD3E, PIEZO1, PODXL, SKAP1

GO term: positive regulation of cell adhesion mediated by integrin
Any process that activates or increases the frequency, rate, or extent of cell adhesion mediated by integrin.
Identifier: GO:0033630
Synonyms: positive regulation of cell adhesion mediated by integrin complex
Parent terms: is a regulation of cell adhesion mediated by integrin; is a positive regulation of cell adhesion
Regulates: positively regulates cell adhesion mediated by integrin
Child terms with annotated genes: positive regulation of cell-cell adhesion mediated by integrin (4)
